nucleated
Homo sapiens, Harmonizome dataset GeneRIF Biological Term Annotations

Set type: biological term
Association: gene-biological term associations from literature-supported statements describing functions of genes
Measurement: association by literature curation

Genes (22):
- IL6 (interleukin 6)
- HSP90AA2P (heat shock protein 90 alpha family class A member 2, pseudogene)
- APOA1 (apolipoprotein A1)
- PTPRC (protein tyrosine phosphatase receptor type C)
- ITGB1 (integrin subunit beta 1)
- NUP98 (nucleoporin 98 and 96 precursor)
- TFRC (transferrin receptor)
- GSN (gelsolin)
- HMOX2 (heme oxygenase 2)
- IL1RN (interleukin 1 receptor antagonist)
- HOXD13 (homeobox D13)
- EPO (erythropoietin)
- FLT3LG (fms related receptor tyrosine kinase 3 ligand)
- ANXA2 (annexin A2)
- PTPN21 (protein tyrosine phosphatase non-receptor type 21)
- DLL4 (delta like canonical Notch ligand 4)
- IL3 (interleukin 3)
- ITGA4 (integrin subunit alpha 4)
- BIRC5 (baculoviral IAP repeat containing 5)
- PDCD5 (programmed cell death 5)
- APP (amyloid beta precursor protein)
- PTK2 (protein tyrosine kinase 2)
